TNKS1BP1
Homo sapiens, miEAA, NPInter mature

microRNAs (66):
hsa-miR-3157-5p, hsa-miR-520d-5p, hsa-miR-765, hsa-miR-526b-3p, hsa-miR-491-3p, hsa-miR-301b-3p, hsa-miR-4735-5p, hsa-miR-493-5p, hsa-miR-340-3p, hsa-miR-455-3p, hsa-miR-106a-3p, hsa-miR-568, hsa-miR-3173-3p, hsa-miR-302e, hsa-miR-485-3p, hsa-miR-106b-3p, hsa-miR-372-3p, hsa-miR-140-3p, hsa-miR-548c-3p, hsa-miR-105-3p, hsa-miR-125b-5p, hsa-miR-29b-2-5p, hsa-miR-301a-3p, hsa-miR-216a-3p, hsa-miR-3188,
hsa-miR-520e-3p, hsa-miR-520c-3p, hsa-miR-93-3p, hsa-miR-3119, hsa-miR-302b-3p, hsa-miR-454-3p, hsa-miR-134-5p, hsa-miR-302d-3p, hsa-miR-17-3p, hsa-miR-20a-3p, hsa-miR-182-3p, hsa-miR-509-3p, hsa-miR-18b-5p, hsa-miR-3142, hsa-miR-7-2-3p, hsa-miR-373-3p, hsa-miR-4295, hsa-miR-520a-5p, hsa-miR-130a-3p, hsa-miR-551b-3p, hsa-miR-3163, hsa-miR-3118, hsa-miR-519d-3p, hsa-miR-381-3p, hsa-miR-3125,
hsa-miR-300, hsa-miR-520b-3p, hsa-miR-3666, hsa-miR-302a-3p, hsa-miR-920, hsa-miR-3140-3p, hsa-miR-18a-3p, hsa-miR-659-3p, hsa-miR-3158-3p, hsa-miR-3202, hsa-miR-155-3p, hsa-miR-3146, hsa-miR-1321, hsa-miR-130b-3p, hsa-miR-5590-3p, hsa-miR-20b-3p
